# olfactory receptor activity

Organism: Macaca mulatta
Source: Gene Ontology annotations
Aspect: molecular function
Evidence codes: IBA biological aspect of ancestor; IEA electronic annotation

Combining with an odorant and transmitting the signal from one side of the membrane to the other to initiate a change in cell activity in response to detection of smell.

Genes annotated directly: enables, IBA; IEA (226):
OR5L1, LOC100424541, OR4D6, LOC696462, LOC114677618, OR1I1, LOC713474, OR5M9, OR13C8, A0A1D5QEI1, OR12D3, OR6M1, LOC712235, LOC709025, LOC708317, LOC106995347, LOC694505, OR5F1, OR6N1, LOC713323, OR5K1, A0A5F7ZIE0, OR10Q1, OR2W1, LOC705993,
LOC100426844, OR6C4, OR10A6, OR2H2, A0A5F8AKY3, LOC714875, LOC106995331, LOC106992372, LOC713108, LOC100427103, OR5I1, LOC710506, LOC706880, A0A1D5Q4A5, OR4K2, LOC708692, A0A5F8ALS8, OR51G2, OR2AG2, LOC100428218, OR5AN1, LOC100425929, OR8B8, LOC717598, OR2A1,
OR9I1, LOC699060, LOC719964, LOC694380, LOC106993230, LOC699564, LOC100430927, LOC699905, OR8G5, OR4D11, LOC715976, LOC706668, LOC707322, LOC114672145, OR8B4, LOC708663, OR2F1, LOC697706, OR4F6, LOC716444, LOC698781, LOC114674081, OR10A4, OR52M1, LOC705681,
LOC705325, OR51E2, LOC698499, OR4K17, LOC707611, LOC697422, LOC705521, LOC106992648, OR2AT4, OR13A1, A0A5F7ZG07, LOC719903, OR6X1, OR51A4, LOC702145, LOC721403, OR8K1, LOC106995866, OR4N2, LOC709324, LOC106995615, A0A5F7ZIF0, LOC697549, LOC713982, OR4K5,
LOC719922, LOC720269, LOC695187, LOC709264, A0A5F8A3M1, OR12D2, OR4N4, OR4Q3, OR2A2, A0A5F7ZTW3, LOC106993371, LOC106992789, OR1M1, OR4S2, OR10P1, LOC100426495, LOC106993236, LOC106997833, OR14J1, LOC707004, LOC708042, LOC718452, LOC709256, LOC703304, LOC707644,
LOC100423708, OR4N5, LOC719279, LOC100429367, A0A5F8A8T6, LOC717274, LOC719896, LOC706443, LOC715653, LOC715342, LOC721435, OR1F1, LOC694543, LOC718437, LOC699926, OR4A47, LOC107000885, OR52W1, LOC703727, LOC709651, LOC106997720, LOC114679271, OR5AP2, OR2A25, LOC722007,
A0A5F7Z9C8, OR10A7, OR10G7, LOC699289, LOC706213, LOC106993357, OR2Y1, LOC106999319, OR51S1, OR51B5, LOC719970, LOC702940, LOC100425229, OR8I2, LOC114674105, LOC106993363, LOC715627, OR52N4, A0A1D5QVG6, LOC696485, LOC697921, F7FTR7, OR2J3, OR7C2, LOC708440,
OR1S1, LOC721445, OR8H3, OR7C1, LOC696703, OR4D2, LOC100430416, A0A5F7ZXW8, LOC706331, LOC719179, OR4D5, LOC712843, LOC719948, LOC114672148, LOC723064, F6SJW8, A0A1D5Q289, LOC710167, OR1Q1, OR5V1, OR4M1, F7GI60, LOC721914, LOC106997573, A0A5F8AEG2,
LOC114674167, OR4K1, OR2D3, OR4F15, OR4K13, LOC100429465, OR51M1, LOC715199, LOC700277, OR10G9, LOC719071, LOC716482, LOC708343, OR7E24, OR2B3, OR4E2, LOC100426243, LOC709401, OR4D9, LOC715628, LOC100429300, LOC698909, OR5D14, LOC709157, LOC706439,
LOC718423

Genes annotated directly: enables, IEA (6):
- LOC695321 (olfactory receptor 9A4)
- OR52I2 (olfactory receptor family 52 subfamily I member 2)
- OR7D4 (olfactory receptor, family 7, subfamily D, member 4)
- LOC715023 (olfactory receptor 6B3)
- LOC695014 (olfactory receptor 9G9)
- LOC100425791 (olfactory receptor 4A5-like)

Identifier: GO:0004984
Synonyms: odorant receptor activity
Parent terms: is a transmembrane signaling receptor activity
Child terms with annotated genes: G protein-coupled olfactory receptor activity (5)
